Organism: Homo sapiens
Source: DoRothEA, low-confidence levels D and E
Confidence scale: A (highest, curated) to E (lowest, predicted from motifs or co-expression)

Confidence E, negative mode of regulation (1):
CDKN1A

Confidence E, positive mode of regulation (1032):
AADACL4, ABCA2, ABCC3, ABHD14A, ACSL6, ACTN4, ACVR1, ADAMTSL3, ADD1, ADGRA2, ADGRE2, ADGRE5, ADIPOQ, ADM5, ADRA1B, AFAP1, AFF3, AGA, AGAP1, AGMO, AGO1, AGPAT1, AGPAT5, AHCYL2, AHDC1,
AHNAK, AHNAK2, AIRE, AIRIM, ALAD, ALDH1B1, ALDH1L2, ALDH3A1, ALK, AMOT, AMPD2, ANGPTL2, ANK2, ANKFY1, ANKRD10, ANKRD34B, ANKRD35, ANKRD53, ANKRD6, ANKS6, ANO1, ANO6, ANTXR1, AOC3, AP1B1,
AP2M1, APAF1, APBA1, APCDD1, APCDD1L, APLP2, APOBEC1, APOBEC3C, AR, ARHGAP1, ARHGAP35, ARHGAP36, ARHGEF1, ARHGEF10L, ARHGEF37, ARHGEF40, ARHGEF6, ARID1B, ARK2C, ARMH4, ARPIN, ARR3, ARRB1, ASAP2, ASIC2,
ASPH, ASPN, ATF6B, ATP1B2, ATP2B4, ATP6V0B, ATP6V0E2, ATP6V1B2, ATRN, ATXN7L2, B3GAT3, B3GNT9, B4GAT1, BACE1, BAHCC1, BAHD1, BAIAP2L2, BANP, BATF3, BCAM, BCAS3, BCL2, BCL2L12, BCL9, BCL9L,
BCR, BMPR1A, BMS1, BOC, BOP1, BPIFA3, BRD3, BRD3OS, BST1, BST2, C14orf132, C19orf48P, C1orf174, C1orf198, C1orf94, C1QTNF2, C1QTNF3, C1QTNF7, C3orf18, C4B_2, C8orf76, CADM4, CALB1, CALM3, CAMK1,
CAMK1D, CAMK2G, CAND2, CAP2, CAPN2, CAPN6, CAPZB, CAV1, CAV3, CAVIN1, CAVIN3, CBLN4, CBR3, CBX1, CBX4, CBX6, CC2D2A, CCDC102A, CCDC172, CCDC178, CCDC187, CCDC39, CCDC51, CCDC59, CCDC8,
CCDC80, CCDC92, CCN4, CCN5, CCND1, CCR4, CD248, CD276, CD34, CD6, CD63, CD81, CD99, CD99L2, CDHR5, CDK11A, CDK2AP1, CDON, CELSR2, CEMIP2, CENPV, CEP89, CES4A, CFAP100, CFAP263,
CFD, CGAS, CGNL1, CGREF1, CHAF1A, CHI3L1, CHID1, CHMP3, CHST14, CLCN4, CLDN15, CLEC18A, CLEC3B, CLIP1, CLSTN1, CLU, CMBL, CNFN, CNGA4, CNP, CNTFR, COL16A1, COL18A1, COL1A1, COL3A1,
COL4A6, COL5A1, COL6A1, COL6A2, COL6A3, COL8A2, COLGALT2, COMT, COPRS, COPS7A, COPZ2, COQ8B, CORO2B, CPE, CPNE2, CPNE8, CPQ, CPSF3, CREBBP, CRIP1, CRISPLD1, CRISPLD2, CRTAP, CRTC3, CRYBB2,
CSE1L, CST6, CTDSPL, CTF1, CTSO, CUEDC1, CX3CR1, CXADR, CXCL14, CXXC5, CYB5D2, CYB5R3, CYP3A43, CYP7A1, CYS1, CYTH3, DAAM2, DACT3, DAG1, DAGLA, DBN1, DBP, DCAF4L2, DCN, DCTN1,
DDAH2, DDB2, DDIT4, DENND2B, DEPDC5, DGCR2, DGKI, DHRS9, DHX57, DIPK1A, DIXDC1, DKK3, DMTN, DNASE1L3, DNASE2, DNMT1, DOCK1, DPH6, DPY19L2, DPYSL3, DSEL, DUSP4, DYNC1H1, DYNLL2, ECM1,
EDNRA, EDNRB, EDRF1, EFEMP2, EFNA5, EFS, EHD2, EID1, EIF2AK2, EIF3C, ELN, EML1, ENTPD2, EP300, EPB41L1, EPB41L2, EPDR1, EPHX1, ERBB2, ERC1, ERGIC1, ERICH4, ERLIN2, ETNK2, EVC,
EXOC4, EXPH5, EXT1, EXTL3, F10, FAM114A1, FAM117A, FAM131B, FAM133A, FAM13C, FAM149A, FAM168A, FAM180A, FAM180B, FAM181A, FAM229A, FAM50B, FAP, FAT1, FBLN1, FBLN2, FBLN5, FBN1, FBXL14, FBXL17,
FBXL22, FBXL7, FBXL9P, FBXO33, FBXW12, FCER1A, FEZ1, FGD1, FGD5, FGF13, FGF6, FGFR1, FHIP2B, FHOD3, FIS1, FKBP7, FKBP9, FLNB, FLNC, FLT1, FMNL1, FMO5, FMOD, FOXF2, FOXO6,
FOXRED2, FTO, FYCO1, FZD1, FZD2, GAL3ST4, GALM, GALNT11, GAMT, GAS1, GAS7, GATA6, GDF10, GKN2, GLG1, GLI3, GLIPR2, GLS, GLS2, GM2A, GNA11, GNAI2, GNAO1, GNAZ, GOLGA2,
GOLIM4, GPER1, GPM6A, GPNMB, GPR155, GPR161, GRAMD1A, GRAMD2A, GRB7, GRHPR, GRIA3, GRIK5, GSC, GSN, GSR, GSTM4, GSTM5, GTSE1, H4C1, H4C2, H4C7, H4C9, HAAO, HAPLN2, HCRTR1,
HEPH, HEXIM1, HKDC1, HLA-DRB1, HLA-G, HLF, HMCN1, HNRNPA0, HNRNPUL1, HOMEZ, HPS1, HR, HS3ST5, HSD3B7, HSPA8, HSPB6, HSPG2, HTRA1, HYPK, ICMT, ID2, IFITM5, IFNGR1, IFT52, IGDCC4,
IGFBP5, IGFBP7, IGFLR1, IL17C, IL17D, IL17RD, IL18R1, IL34, IL4I1, ILK, INPP5A, INPP5F, INSYN1, INTS11, INTS5, IPO13, IPPK, IQSEC1, IQSEC2, IRAG1, IRX6, ISLR, ITGA11, ITGA9, ITGAM,
ITGB2, ITGB5, ITGBL1, ITSN1, IVL, JAKMIP3, JARID2, JCAD, KANK2, KANK4, KAT2B, KAZALD1, KCNH2, KCNJ12, KCTD1, KCTD20, KDM3B, KIAA1671, KIF13A, KIRREL1, KIRREL3, KLF1, KLHL2, KLHL33, KLHL40,
KLK10, KMT2B, KMT2D, KPNA6, KRT16, KY, L3MBTL1, LAMA4, LAMB2, LAMB3, LAMC1, LAMP1, LASP1, LDB3, LDLRAD4, LDOC1, LGALS3BP, LHX6, LIMCH1, LIN52, LIPA, LIPC, LKAAEAR1, LLGL1, LMNA,
LMO7, LMOD1, LNP1, LOXL1, LPP, LRP1, LRP3, LRP5, LRP5L, LRP8, LRRC38, LRRN1, LRRN4CL, LSP1, LTBP2, LTBP3, LTBP4, LYNX1, MADD, MAEL, MAFF, MAGED2, MAMDC4, MAMSTR, MAN1A2,
MAN1C1, MAN2B1, MAN2B2, MAP1A, MAP4, MAP6, MAPK8IP1, MARCHF8, MARVELD1, MATN2, MCCD1, MCF2L2, MCM3AP, MDK, MED15, MED29, MEGF6, MEGF8, MEOX2, METTL24, METTL25, MEX3D, MFAP4, MFAP5, MFGE8,
MIMS2, MIR1915HG, MLLT10, MMEL1, MMP14, MMP2, MN1, MPHOSPH10, MPP3, MPPED1, MR1, MRC2, MRGPRE, MRGPRF, MSRB3, MTA2, MTCL2, MTO1, MUC21, MUC7, MVB12B, MXRA5, MXRA8, MYADM, MYH10,
MYH11, MYH7B, MYLK, MYOF, MZF1, NADK2, NAP1L3, NAPSA, NAT16, NAV2, NBPF3, NCK2, NCOA4, NCOR2, NCS1, NDEL1, NDFIP1, NDN, NDRG2, NDUFA13, NEK8, NEO1, NEUROD2, NEUROG3, NFATC2IP,
NFIA, NFIC, NHEJ1, NIBAN1, NIPA1, NKD1, NKRF, NKX2-2, NLGN3, NLRC3, NOL4L, NOTCH2, NOTUM, NPAS1, NPTXR, NQO1, NR3C2, NRM, NRXN2, NTM, NTMT2, NTN1, NTRK2, NUDCD1, NUDCD3,
NUDT16L1, NUP188, NXPH1, NXPH3, NYNRIN, OBSL1, OGFR, OGN, OLFML1, OLFML2A, OLFML3, OPRL1, OSCP1, OXCT2, PACS1, PACSIN3, PALM, PAM, PARD3B, PARVA, PAX5, PBX1, PBXIP1, PCDH18, PCDH7,
PCDHA4, PCDHB5, PCDHB7, PCDHGA9, PCDHGB7, PCDHGC3, PCSK2, PCSK9, PCYOX1, PDE4A, PDE4B, PDGFRL, PDLIM7, PDX1, PDZD2, PDZRN3, PGBDF, PGM5, PHGDH, PHKA2, PHLDA3, PI16, PIDD1, PIGT, PINX1,
PIP4K2A, PIPOX, PISD, PIWIL2, PLB1, PLBD2, PLCD3, PLCH1, PLD3, PLD6, PLEC, PLEKHA1, PLEKHA6, PLEKHG3, PLEKHG5, PLPP1, PLS3, PMEPA1, PMM2, PNMA1, PNMA8A, PNMA8B, PNPLA4, PODN, PODXL2,
POFUT1, POGLUT3, POLE4, POLK, POLR3G, POMGNT2, POMP, PPIH, PPP1R12B, PPP1R3F, PPP2R1B, PPP2R5D, PRELID1, PRICKLE2, PRKACA, PRKCB, PRKN, PRMT7, PRPF6, PRR12, PRRT3, PRSS35, PRSS36, PSAP, PSMA5,
PSMF1, PTGER1, PTGFRN, PTMS, PTPN2, PTPRA, PTPRU, PUM1, QDPR, QPRT, RAB1B, RABGGTB, RAI2, RARG, RBFOX2, RCC2, RCOR2, REC8, REEP2, REXO1, RFX7, RILPL1, RILPL2, RIMBP3, RIMBP3C,
RIOK3, RIPK1, RNF17, RNF180, RNF187, RNF212B, RNF4, RNF40, RNPEPL1, ROBO1, ROBO2, ROR1, RPA1, RPGR, RPL36A, RPRD2, RPS27L, RPTOR, RRBP1, RSU1, RTL8B, RTN2, RTN3, RTN4, RUNDC3A,
RUNX1, RUNX2, S100A4, S100A6, SACK1G, SAE1, SALL2, SARDH, SCARA3, SCARA5, SCD5, SCGB1C1, SCGB1C2, SCGB2B2, SCN11A, SCN2B, SCN8A, SCNN1A, SCRN1, SEC14L1, SEC14L4, SEC22B, SELENBP1, SELENOS, SEMA3B,
SEMA3C, SEPHS1, SEPTIN5, SEPTIN7, SEPTIN8, SEPTIN9, SERPINB9, SERTAD4, SFPQ, SFRP2, SFXN5, SGCB, SGCD, SGCE, SGK2, SH3BP2, SIGMAR1, SIX5, SKI, SLC12A9, SLC16A2, SLC17A7, SLC1A7, SLC20A2, SLC23A3,
SLC24A3, SLC25A23, SLC2A4RG, SLC30A2, SLC35A3, SLC35D4, SLC44A2, SLC52A3, SLC5A8, SLC66A2, SLC6A4, SLC7A1, SLC9A1, SLC9D1, SLIT2, SLIT3, SLITRK6, SMARCA1, SMARCA2, SMG6, SMIM10, SMIM12, SMOC2, SNX12, SNX21,
SNX33, SOD3, SORBS1, SORBS3, SOX15, SOX7, SP2, SPARC, SPATS2L, SPON1, SPON2, SPR, SPRED1, SPSB1, SPTAN1, SPTBN1, SPTBN4, SPTLC2, SS18L1, SSBP3, SSC5D, SSPN, SSTR3, ST6GALNAC3, STAT1,
STOX2, STRN, STXBP1, SUCO, SUMF1, SUMF2, SUPT5H, SUPT7L, SUSD2, SVIL, SWT1, SYDE1, SYNC, SYNDIG1, SYNPO, SYP, SYPL1, SYPL2, TACC2, TAF10, TAF1D, TAF6, TBC1D3F, TBC1D5, TBC1D9B,
TCEA3, TCEAL7, TCERG1L, TCF23, TECPR2, TEF, TGFB1, TGFBRAP1, THAP8, THRA, THSD4, TIGIT, TIMP2, TIMP3, TINAGL1, TLK1, TLR2, TMCC2, TMEM109, TMEM119, TMEM154, TMEM158, TMEM185A, TMEM186, TMEM222,
TMEM237, TMEM25, TMEM33, TMEM35A, TMEM38A, TMEM43, TMEM47, TMEM86A, TMEM9, TMX2, TNFRSF19, TNNI2, TNRC18, TNRC6A, TNRC6C, TNS1, TNXB, TOR1AIP2, TP73, TPGS2, TPO, TPPP3, TRAPPC9, TRH, TRIL,
TRIOBP, TRMT44, TRPV3, TSC2, TSHZ1, TSPAN18, TSPAN9, TSPEAR, TSR2, TSSK2, TSSK6, TTC28, TTC3, TTLL1, TTLL11, TUBA8, TUBB, TWIST2, UBAC2, UBALD2, UBAP1, UBE2D3, UBE2I, UBTF, UNC5C,
UQCC1, USP15, USP22, USP27X, VANGL1, VAT1, VSIG10L, VSTM4, WDR45B, WFS1, WIF1, WLS, WNK4, WNT2, WNT5A, WNT7A, WWOX, XCR1, XPNPEP1, XXYLT1, YBX2, YJEFN3, ZBED1, ZBED3, ZBTB12,
ZBTB22, ZBTB4, ZBTB47, ZCCHC24, ZDHHC1, ZDHHC15, ZFHX4, ZFP64, ZFYVE21, ZMIZ1, ZMYND11, ZMYND8, ZNF112, ZNF185, ZNF239, ZNF302, ZNF362, ZNF385B, ZNF420, ZNF423, ZNF462, ZNF467, ZNF503, ZNF521, ZNF618,
ZNF619, ZNF703, ZNF75D, ZNF827, ZNF853, ZNHIT2, ZSWIM9

Transcription factor: NFIX (nuclear factor I X)
